positive regulation of iron ion import across plasma membrane
Rattus norvegicus, Gene Ontology annotations

Any process that activates or increases the frequency, rate or extent of iron ions import across plasma membrane.

Identifier: GO:1904440
Parent terms: is a positive regulation of iron ion transmembrane transport; is a regulation of iron ion import across plasma membrane
Regulates: positively regulates iron ion import across plasma membrane
Aspect: biological process
Evidence codes: IDA direct assay; ISO sequence orthology

Genes annotated directly (3):
- Ifng (interferon gamma): involved in, ISO
- Lcn2 (lipocalin 2): involved in, IDA PMID:25557118
- Mir210 (microRNA 210): involved in, ISO
